Organism: Mus musculus
Source: miEAA, miRPathDB GO Biological process mature

microRNAs (19):
mmu-miR-335-5p, mmu-miR-328-3p, mmu-miR-486b-5p, mmu-miR-3475-3p, mmu-miR-5133, mmu-miR-1960, mmu-miR-486a-5p, mmu-miR-3058-5p, mmu-miR-378a-3p, mmu-miR-3077-3p, mmu-miR-409-3p, mmu-miR-291a-5p, mmu-miR-3074-1-3p, mmu-miR-331-3p, mmu-miR-1224-5p, mmu-miR-1968-5p, mmu-miR-673-3p, mmu-miR-493-3p, mmu-miR-291b-5p

microRNA set: positive regulation of T cell mediated immunity
